# ZNF337 (zinc finger protein 337)

Organism: Homo sapiens
Source: ChEA3 tissue library, skin
Content: genes co-expressed with the factor in samples of this tissue

Co-expressed genes (300):
SEPTIN2P1, RP11-666A8.11, PCDH8P1, HIPK4, RPL37P4, RHOQP3, RPL35AP35, RP11-263C16.2, MTCO1P3, RHOQP2, CDK8, FIZ1, BYSL, NUB1, TATDN1, H3P36, RPS26P43, CTC-498M16.3, MTND2P24, PDCD6, RP5-1189B24.1, OSER1, HMGB1P41, RP9, RP13-279N23.2,
RP11-444J21.2, RP11-490D19.8, RP11-497K15.1, DYNLL1P7, CDKN2D, RP4-796I17.5, PTMAP1, DTD2, AC005336.5, RP11-702C7.2, POLRMTP1, MTCYBP16, PSMC1P5, ZZZ3, RP11-255B23.1, RPL29P7, RP11-718B12.5, SNRNP48, GOLGA6L1, VDAC3P1, MINDY2, RP3-406A7.3, RPL32P31, MTCYBP7, RP11-459A10.1,
PLA2G15, HMGB1P27, EEF1A1P20, SLFN12, EPOR, RPL12P17, RP11-4M23.4, RP5-1099C19.2, OTUD4P1, MTCO2P2, RP11-410L14.1, LSM6P2, RPL18AP15, MTCO1P14, ITGAE, MTCO1P18, CTD-3066C23.1, RP11-193E15.4, RP11-120J4.1, NAPG, RPL23P11, RP1-206D15.5, NDUFB4P11, RPL7AP73, ATP11C,
MPRIPP1, ASIC1, RP11-809N8.5, COA8, TTF2, RP11-218F4.2, KDM8, RP11-420A21.1, MTCO3P27, MT1B, MTND5P12, RPL5P11, RP11-563H6.1, RPL7P48, COG2, AC016142.1, AC104981.1, AL133335.1, NDN, RP11-81B10.2, GDPD4, FIP1L1, OCIAD1, RP3-403A15.1, MAPK12,
PMM2, AC006335.11, RP11-200A13.2, ZCCHC3, PIN4, RP11-267J23.4, RPL7AP8, AC000089.3, C12orf71, HMGB1P11, ARL8B, SRBD1, FAM221B, BEX1, RP11-65E22.2, ENDOV, RPL5P32, RP11-356M20.2, VPS29, RP11-829H16.2, DLK2, RNASEH2A, GADD45A, HDAC11, RP11-359M6.2,
FMC1, ZWINT, ANKS1B, RP11-7F17.1, ALDOAP2, MT1L, RP11-534L20.4, RP11-190C22.1, C3orf49, SNRPGP2, USP9YP4, ARGFXP1, EFCAB13, RP11-55K22.2, KLHDC2, DNAH14, AC013262.1, JAGN1, RP11-846F4.6, UNC93B1, PRKD1, ODAD3, MPPE1, PEX11G, RP11-497H16.7,
MOB2, ANKRD40, AC087650.1, LETM2, MT1A, TTC5, MYBBP1A, RP11-352E6.2, STX1A, RPL10P5, BCKDHA, MTND4P35, ZXDB, HMGB1P1, MTRNR2L5, ATRIP, MTCO1P22, POLRMT, CTC-287O8.1, EEF1GP5, RP11-157G21.2, NDUFC1, ZNF827, AC055733.1, DYNLT2B,
MICB, RPL12P13, MCM3AP, AL137860.1, DKC1, TMF1, DERL2, RPS20P14, TSPAN19, VSX1, MTATP8P1, RP11-181C21.4, COA6, RP11-334A14.2, PRDM9, RP11-390M11.1, BRIX1, RPSAP76, TUSC3, GS1-393G12.13, SIRT6, CH507-9B2.5, BTG3, RP11-83J16.3, PCBD2,
RPL23P2, RPL12P44, RANBP9, AC109829.2, MTCO1P24, SHCBP1L, RPL5P3, KLKP1, MTCO1P53, TUT1, MT1P3, PTMAP8, SCOCP1, CUTA, LSM3, CCDC13, RP11-144L1.8, MTND5P14, POM121L7P, CTD-2666L21.3, ZNF593, AC007163.1, IGHVII-23-1, ROM1, FPR2,
RP11-578F21.1, MTND1P23, PIN4P1, ELFN2, NPM1P35, CTD-2501B8.1, C2orf42, RGL2, RPL12P21, RPSAP61, RPL21P111, TRIM5, CSNK2B, CLCN2, RP11-209M4.1, MYL12AP1, MYL12A, CD72, MPHOSPH8, KPNA1, RP11-57C19.2, NPM1P13, ELF5, MRPL28, AC012493.1,
VAT1L, RP11-564A8.4, RPL13AP7, TFG, FAM86EP, MKKS, CTD-2651B20.4, DYNLL1, RP11-169K16.8, CNOT2, HEXB, RIPK2, RPL35AP32, KIAA2012, APOBEC3D, TRIM23, EIF2A, WHAMM, TPRA1, MTND4LP30, TBCA, SUGT1, CUEDC2, MNT, SS18,
AC066615.1, RBFA, RNF41, ZNRF1, FBXO5, DYDC1, URB2, MTND2P8, NEUROD2, EIF1AX, MICU2, RP11-834C11.7, EEF1B2P1, ADD3, HMGB1P31, RPL10AP1, COXFA4, TIMM29, RP11-941H19.1, SLC12A3, ATP5MGL, ZNF684, RP11-23J18.1, NKX6-2, CPB1
